response to wounding
Macaca mulatta, Gene Ontology annotations

Any process that results in a change in state or activity of a cell or an organism (in terms of movement, secretion, enzyme production, gene expression, etc.) as a result of a stimulus indicating damage to the organism.

Identifier: GO:0009611
Synonyms: physiological response to wounding
Parent terms: is a response to stress
Child terms with annotated genes: wound healing (175); response to axon injury (11); inflammatory response to wounding (10)
Aspect: biological process
Evidence codes: IBA biological aspect of ancestor; IEA electronic annotation; ISS sequence or structural similarity

Genes annotated directly (5):
- ANKRD22 (ankyrin repeat domain 22): involved in, IBA
- FGFR1OP2 (FGFR1 oncogene partner 2): involved in, IBA
- NRP1 (neuropilin 1): involved in, IBA
- TGFB1 (transforming growth factor beta 1): involved in, IEA; ISS
- TGFB2 (transforming growth factor beta 2): involved in, ISS; IEA

Genes annotated directly: involved in, IEA (23):
- CERS2 (ceramide synthase 2)
- DDIT3 (DNA damage inducible transcript 3)
- EDNRA (endothelin receptor type A)
- F2 (coagulation factor II, thrombin)
- F2R (coagulation factor II thrombin receptor)
- IL17A (interleukin 17A)
- INHBB (inhibin subunit beta B)
- ITGB4 (integrin subunit beta 4)
- LOC716890 (regenerating islet-derived protein 3-alpha)
- MDK (midkine)
- NPPC (natriuretic peptide C)
- NPR2 (natriuretic peptide receptor 2)
- ODAM (odontogenic, ameloblast associated)
- PAX6 (paired box 6)
- PDGFA (platelet derived growth factor subunit A)
- PDGFB (platelet derived growth factor subunit B)
- RIPOR1 (RHO family interacting cell polarization regulator 1)
- SYT11 (synaptotagmin 11)
- TNC (tenascin C)
- WNT1 (Wnt family member 1)
- ZFP36 (ZFP36 ring finger protein)
- ZFP36L1 (ZFP36 ring finger protein like 1)
- ZFP36L2 (ZFP36 ring finger protein like 2)

Further genes annotated to more specific terms (186):
A0A1D5QK65, A0A5F8A6J7, ACVRL1, ADAM17, ADRA2A, ADRA2B, ADRA2C, ANGPT1, ANGPT2, ANGPT4, ANGPTL1, ANGPTL2, ANGPTL3, ANGPTL4, ANGPTL6, ANGPTL7, ANO5, ANO6, APOD, APOH, ARHGAP24, ARHGAP35, ARHGEF19, AXL, BEND7,
BLOC1S3, BLOC1S4, C4H6orf89, CARMIL2, CCR2, CD34, CD40LG, CD44, CDKN1A, CHMP1B, CHMP2A, CHMP2B, CHMP3, CHMP4A, CHMP4B, CHMP4C, CHMP5, CHMP6, CHMP7, CLDN1, COL3A1, COL5A1, CORO1B, CSPG5, CTSG,
DCBLD2, DDR1, DGKA, DGKB, DGKD, DGKE, DGKG, DGKH, DGKI, DGKK, DGKQ, DGKZ, DPYSL3, DSP, DST, DYSF, EPB41L4B, ERBB2, EVPL, F10, F11, F12, F13A1, F13B, F2RL1,
F2RL2, F2RL3, F3, F5, F7, F8, F9, FBLN1, FERMT3, FGA, FGB, FGF1, FGF10, FGG, FGL1, FLNA, FN1, FOLR1, FZD7, GATA1, GATA2, GATA4, GP1BA, GP1BB, GP5,
GP9, HBEGF, HGFAC, HIF1A, HMOX1, HPSE, HRG, IGF1, IL6, INS, ITGA5, ITGB3, ITPR3, KDR, LACRT, LOC694289, LRG1, MACF1, MAPK9, MCAM, MIA3, MMP12, MMRN1, MORN4, MPIG6B,
MYH9, MYOF, MYOZ1, NDNF, NOG, NOTCH2, NREP, NXPE3, P2RY1, P2RY12, PAK1, PDCD10, PDGFRA, PDPN, PEAR1, PF4, PLCG2, PLEC, PLET1, PPIA, PPL, PRCP, PROC, PROZ, RAB3A,
RAP2B, RASA3, RHOA, RHOC, SARM1, SERPINA10, SERPIND1, SLC6A4, SMPD1, SOD1, SRF, STXBP1, STXBP3, SYT7, THBD, THBS1, TLR3, TLR4, TM9SF1, TNF, TREM2, TREML1, TSKU, TSPAN6, TUBB1,
TYRO3, UBASH3B, VAV1, VAV2, VAV3, VEGFA, VKORC1, VWF, WNT5A, WNT7A, YAP1
